Organism: Homo sapiens
Source: DoRothEA, low-confidence levels D and E
Confidence scale: A (highest, curated) to E (lowest, predicted from motifs or co-expression)

Confidence E, positive mode of regulation (402):
ACTL7A ACVRL1 ADD1 ADGRE2 ADGRG7 AKAP9 ALKBH5 ALPP AMD1 AMER3 AMPD1 ANAPC16 ANGPTL2 APTX ARMC8 ART4 ATF6B ATF7IP2 ATP12A ATP1A2 AWAT2 BAIAP3 BAZ1A BCL6 BFAR
BHLHE40 BNIP5 BPIFB1 BTBD8 C1QL2 C9orf152 CACNA1S CACNG1 CACNG3 CACNG4 CACNG6 CALCRL CAMK2B CARMIL1 CASR CAST CCDC116 CCDC187 CCDC33 CCKBR CCNB1IP1 CCR6 CD320 CDK13 CDKN2C
CDS1 CELF3 CEP112 CEP128 CER1 CFAP65 CFAP74 CFAP90 CHGA CHGB CHI3L1 CHIC1 CHMP7 CHRNA4 CLEC17A CLEC7A CLIP1 COL4A6 CPED1 CRB1 CRH CRLS1 CRMP1 CSN3 CSRP3
CTSE CTXN3 CYLC1 CYP11B2 CYP4F2 DCDC1 DCK DEFB113 DEFB119 DEPDC5 DHX15 DIXDC1 DLC1 DLD DLK1 DMD DNAAF3 DNM3 DOCK10 DPP8 DSTYK DTNA EDA EIF1B EIF3F
ELAC2 ELF3 ELMO1 EML4 ENC1 EPS8L3 ERC2 ERICH3 ERICH5 ETF1 ETFRF1 FABP2 FAM240A FBP2 FCER1A FEZF2 FGD3 FITM2 FN1 FOCAD FOXA2 FOXJ1 FREM2 FUT1 FUT9
GABRA1 GABRB3 GALNT10 GALNT14 GALNT16 GAR1 GC GCG GFM1 GJA8 GJB6 GKN2 GNL3 GNPNAT1 GOLGA8H GOLGA8J GOLGA8M GOLGA8N GOLGA8O GOLGA8R GRIA1 GRIA3 GRIK1 GSTA2 GSTA3
GUCA2B HEPACAM2 HHATL HTR3E ICE2 IFIT1 IFT70A IGFL1 IKZF4 IL17RD IMPG2 INSM1 IRX2 IRX2-DT IRX4 ISX ITGAV ITLN2 JSRP1 KATNIP KCNH1 KCNT2 KDM4C KDM5C KHDC3L
KIAA1217 KIF20B KIR2DS4 KLB KLF14 KLHL9 KLK12 KLK3 KLRB1 KMT2E KRABD1 KRTAP4-6 KRTAP4-9 KRTAP6-3 LBX1 LCE3D LEKR1 LGALS8 LIPF LMO1 LMO3 LRRC23 LRRC26 LYG2 LYPD6B
MAB21L1 MAGEB1 MARK3 MAST4 MAT2B MCM3AP MCTP1 MECOM MED15 MEIOB MFN1 MFSD12 MGMT MGST1 MIR1915HG MISP MKLN1 MMP19 MRLN MROH2A MRPL22 MRPS28 MS4A8 MSI2 MTFP1
MTHFD2L MTHFS MUC20 MYADML2 MYCBP2 MYEF2 MYF6 MYO1H MYO3B MYOD1 MYT1 NANS NBEA NDUFS1 NECAB2 NEK11 NEUROD1 NFATC3 NKX2-2 NONO NR2E1 NRBP1 NXN ODAPH OGDH
OPN5 OR52N4 OR5D13 OR5M9 OSBPL1A OTOP3 OVCH2 OXA1L P2RY13 PALLD PAM PANK2 PATE4 PAX4 PCCB PCDHA9 PCLO PCOTH PDHA1 PHGR1 PICALM POLR3B PPEF1 PPP1R12A PPP1R1B
PPP1R3A PPP1R8 PPP2R3A PPP2R5E PRKAR1A PRMT6 PRR30 PTDSS1 PTGS1 PTH PTH2R RAB30 RABEP2 RANBP17 RANBP9 RBFOX1 RBMY1F RGMA RGS22 RIIAD1 RIPK3 RPL10L RPP25 RTN1 RUNDC3A
SASH1 SCAP SCG3 SEC16B SEC23B SEL1L3 SENP1 SEPTIN10 SERPINA11 SERPINA4 SERPINA6 SERPINA7 SERPINI2 SHF SHOC2 SHOX2 SHROOM3 SIN3A SIRPB2 SLC12A8 SLC13A2 SLC17A6 SLC22A1 SLC51A SLC52A1
SLC5A12 SLC5A9 SLC6A19 SLCO1A2 SLF2 SLU7 SMARCA4 SMARCAD1 SMIM29 SMPX SMR3B SMYD1 SNX31 SOSTDC1 SPACA3 SPATA3 SPMIP9 SPRY1 SSH1 SST SSTR3 ST8SIA3 STAP1 SYT5 SYTL4
TACC2 TFDP2 TFF2 TGM5 TJP2 TLX1 TM4SF5 TMEM126A TMEM132D TMEM163 TMEM179 TMEM181 TMEM221 TMEM236 TMX4 TNNC2 TNNI1 TNNI2 TOMM70 TRAM2 TRIM22 TRIM64 TRIM64B TRIM64C TRIP4
TRIQK TSC22D1 TSG101 TUB TXK UBAP1 UGT2B15 UGT2B17 USP11 UTP14A VARS2 VEZT VWA3B VWA5B2 VWF WDHD1 WIPI2 WWC2 XPOT YIPF4 ZAR1L ZC4H2 ZFP64 ZMYND8 ZNF365
ZNF672 ZPBP

Transcription factor: ARX (aristaless related homeobox)
